Set: positive regulation of oxidoreductase activity
Species: Homo sapiens
Database: Harmonizome dataset GO Biological Process Annotations 2023
Description: Any process that activates or increases the frequency, rate or extent of oxidoreductase activity, the catalysis of an oxidation-reduction (redox) reaction, a reversible chemical reaction in which the oxidation state of an atom or atoms within a molecule is altered. (Gene Ontology, GO_0051353)
Link: http://amigo.geneontology.org/amigo/term/GO_0051353
Set type: biological process
Association: gene-biological process associations from curated gene annotations
Measurement: association by literature curation

Genes (24):
- EDN1 (endothelin 1)
- FDX1 (ferredoxin 1)
- FTMT (ferritin mitochondrial)
- PPM1H (protein phosphatase, Mg2+/Mn2+ dependent 1H)
- PDPR (pyruvate dehydrogenase phosphatase regulatory subunit)
- EDN3 (endothelin 3)
- ABL1 (ABL proto-oncogene 1, non-receptor tyrosine kinase)
- TNF (tumor necrosis factor)
- POR (cytochrome p450 oxidoreductase)
- EDN2 (endothelin 2)
- GDNF (glial cell derived neurotrophic factor)
- ABL2 (ABL proto-oncogene 2, non-receptor tyrosine kinase)
- RFK (riboflavin kinase)
- FXN (frataxin)
- AGTR1 (angiotensin II receptor type 1)
- SIRT3 (sirtuin 3)
- PDP1 (pyruvate dehydrogenase phosphatase catalytic subunit 1)
- PPM1J (protein phosphatase, Mg2+/Mn2+ dependent 1J)
- PDP2 (pyruvate dehydrogenase phosphatase catalytic subunit 2)
- FDX2 (ferredoxin 2)
- PARK7 (Parkinsonism associated deglycase)
- NOD2 (nucleotide binding oligomerization domain containing 2)
- AGT (angiotensinogen)
- PPM1M (protein phosphatase, Mg2+/Mn2+ dependent 1M)
